microRNA set: GO0035855 megakaryocyte development
Species: Homo sapiens
Database: miEAA, miRWalk GO mature

microRNAs (24):
hsa-miR-335-5p hsa-miR-1-3p hsa-miR-324-3p hsa-miR-146b-5p hsa-miR-331-3p hsa-miR-193b-3p hsa-miR-26b-5p hsa-miR-30b-5p hsa-miR-221-3p hsa-miR-122-5p hsa-miR-30c-5p hsa-miR-205-5p hsa-miR-96-5p hsa-miR-181c-5p hsa-miR-222-3p hsa-miR-484 hsa-miR-125b-5p hsa-miR-101-3p hsa-miR-425-5p hsa-miR-92a-3p hsa-miR-18a-3p hsa-miR-186-5p hsa-miR-10a-5p hsa-miR-320a-3p
